Organism: Caenorhabditis elegans
Source: WormEnrichr library GO Cellular Component 2018
Set type: genes annotated to a Gene Ontology cellular component

Genes (97):
rde-12, lsm-6, tag-30, pie-1, dcap-2, snr-1, dcs-1, hzl-1, puf-5, let-711, alg-4, sir-2.4, paa-1, larp-1, gld-1, dcap-1, ife-1, csr-1, meg-1, edc-3, mex-3, fbf-2, pgl-1, C05C10.2, alg-1,
gtbp-1, prg-1, gls-1, mbk-2, disl-2, asd-2, glh-4, gut-2, car-1, patr-1, rrf-1, spn-4, pab-2, ntl-2.2, lsm-1, ego-1, tiar-2, puf-8, ccf-1, gld-3, rde-8, glh-3, drh-3, pgl-2, ntl-3,
nhl-2, ain-1, rsp-1, parn-1, plp-1, mex-6, atx-2, ddx-19, cgh-1, pos-1, panl-3, npp-10, ntl-2.1, pgl-3, ntl-9, vbh-1, lsm-3, mex-1, meg-3, snr-7, rpb-4, laf-1, rpb-7, oma-2, pan-1,
ZC190.4, cid-1, T07F10.3, wago-1, meg-2, glh-1, snr-3, panl-2, snr-6, lsm-4, meg-4, alg-3, ifet-1, glh-2, pab-1, tiar-1, gld-4, deps-1, ife-2, mex-5, oma-1, gld-2

Gene set: cytoplasmic ribonucleoprotein granule (GO:0036464)
